Transcription factor: ZNF850 (zinc finger protein 850)
Species: Homo sapiens
Database: ChEA3 tissue library, brain
Content: genes co-expressed with the factor in samples of this tissue

Co-expressed genes (300):
RPSAP68, FAM166AP4, EPYC, RP5-1000K24.2, NUSAP1, ZFP42, RP11-712C19.1, GON4L, CKS2, TOR1AIP2, ZNF286A, TNFRSF9, ANP32E, RP1-13D10.2, ARID2, KIF23, IKZF3, TRA2A, WEE1, RDH16, RP11-307A17.2, ANKRD10, FBXO48, TRIM59, CSNK1A1,
TCF23, PDE6A, AL365202.1, TPP2, EFCAB3, RP11-537H15.4, OLA1P3, MMS22L, NANOG, FANCD2, THUMPD1, TAF8, SPN, TMEM236, RANBP17, CDC25C, MDM4, NIBAN3, LDHAL6CP, PTBP2, FER1L5, KIF14, AASS, CYP1A2, PTTG1,
ANKLE1, TMEM154, GCSAML, CCNB2, SACK1F, BARD1, SH2D3A, LINC02898, IYD, OSGEPL1, THRAP3, GALR1, NUP107, SLFN12L, TLK1, NCMAP, MOCOS, NUGGC, C1orf56, EIF4E, DELEC1, MTF2, G2E3, ADH4, DCLRE1C,
RP1-76C18.1, CRX, USHBP1, ORC6, CA5A, CTCFL, CCNB1, KCNK6, LSM12, HCAR1, HMGB2, CNOT9, PKD1L2, FCAR, GSG1, AMD1P4, CASP2, PPIP5K2, RAD1P2, PAN3, TRAPPC2, BIRC5, ZNF716, MYOM3, OCLN,
ZFHX4, PAFAH1B2, SLC30A2, SERPINA10, G6PC1, EXOSC8, TMPRSS11B, SHISAL2A, BSND, STRN3, SRSF10, ZNF814, RP11-490K7.4, PLIN5, FCRL2, ZNF766, TGFBR1, IGDCC4, C4orf36, ACSM2A, SINHCAF, PRRG4, ZMYM1, TMEM209, KLRD1,
SRSF6, RP11-153M7.3, HSD17B2, CRACR2A, RP11-286N22.8, TOB1, PCLAF, GFI1B, ESCO2, PTGIR, CASP10, MIER1, GGT6, CASP14, INTS6, GABPB2, ZNF665, LRRC74B, ILF2, POGLUT1, TRIM72, UGT1A1, ATP8B3, CATSPERB, GTF2IP7,
CA5B, LBR, C5AR2, LCLAT1, SRSF3, SEC14L6, ZNF554, ZNF101, PPP6R3, AKR1B15, LY9, RP11-386I23.1, CENPE, CLLU1, ZNF121, CYSLTR1, XKR5, RP11-453N18.1, TNFAIP8, RP11-229P13.2, CABP4, PARD6B, MRPS17P1, LILRA2, ZBTB8B,
RP11-10O17.1, RP11-30B1.1, TMEM192, TMEM33, KIR3DX1, REST, ZNF556, SLX4IP, PROSER3, AICDA, RBBP5, KCNA7, HELLS, MTPAP, CCDC150, TEX35, RFX2, AKAP13, HAMP, CFAP107, F2RL3, TRIM73, RP11-15G8.1, HTN1, SDR42E1,
PHIP, APELA, UGT2A1, EYS, TOGARAM2, MCOLN3, EPHA1, ZNF969P, KCNE4, TECRL, GSDMA, SLC5A1, MZB1, TSPAN10, LDHC, CLEC4C, CTD-2554C21.2, ZNF793, EYA3, RP11-568K15.1, CFAP69, PTPN7, NDC80, OR7D2, KPNA2,
NLRP12, TLCD2, ADGRF1, STMND1, CLN3, TMPRSS4, CLEC17A, CCL28, IAH1, CCNC, SKIDA1, KIF4A, ZC3H12D, SAR1A, LYL1, TOPORS, CTD-2008P7.6, OTUD6A, ALPK1, BMS1P2, ANKS4B, RP11-484L7.2, BAG4, SLC5A5, RP4-635E18.9,
ZC3H11D, SPATA6L, RO60, GADL1, GIPR, ARL17B, RP11-572P18.1, MTND4P30, ASPM, TMEM105, ZIC2, HNRNPH1, ZNF430, CNKSR3, AP006285.1, AP006285.2, BCL10, C18orf54, PRR11, MCOLN2, SBNO1, CKAP2, SPC24, POLQ, CISD1P1,
CCDC38, HPSE, RAD52, HTRA4, ACSM2B, IL12RB1, DENND2C, SLC9A4, ARHGAP11B, ZNF738, NXNL2, REXO1L1P, TSLIG3C, LECT2, CENPK, FAM221A, C6orf132, TRNT1, SLC22A25, SUPT16H, CAPZA1, GTPBP4, DNAJB7, WTAP, MARCHF6
